mesenchyme morphogenesis
Mus musculus, Gene Ontology annotations

The process in which the anatomical structures of a mesenchymal tissue are generated and organized. A mesenchymal tissue is made up of loosely packed stellate cells.

Identifier: GO:0072132
Parent terms: is a tissue morphogenesis; part of animal organ morphogenesis; part of mesenchyme development
Child terms with annotated genes: endocardial cushion morphogenesis (38); paraxial mesoderm morphogenesis (13); lateral mesoderm morphogenesis (2); kidney mesenchyme morphogenesis (3); mesenchyme migration (5)
Aspect: biological process
Evidence codes: TAS traceable author statement

Genes annotated directly (1):
- Ctnnb1 (catenin beta 1): involved in, TAS PMID:20299672

Further genes annotated to more specific terms (56):
- Nos3 (nitric oxide synthase 3, endothelial cell)
- Htt (huntingtin)
- Nckap1 (NCK-associated protein 1)
- Tmem100 (transmembrane protein 100)
- Lef1 (lymphoid enhancer binding factor 1)
- Acta1 (actin alpha 1, skeletal muscle)
- Tbx3 (T-box 3)
- Smad3 (SMAD family member 3)
- Robo2 (roundabout guidance receptor 2)
- Wnt3a (WNT family member 3A)
- Heyl (hairy/enhancer-of-split related with YRPW motif-like)
- Snai2 (snail family zinc finger 2)
- Wnt5a (WNT family member 5A)
- Bmp7 (bone morphogenetic protein 7)
- Exoc4 (exocyst complex component 4)
- Msx2 (msh homeobox 2)
- Cplane2 (ciliogenesis and planar polarity effector 2)
- Snai1 (snail family zinc finger 1)
- Notch1 (notch 1)
- Tgfb2 (transforming growth factor, beta 2)
- Smad2 (SMAD family member 2)
- Foxf1 (forkhead box F1)
- Msx1 (msh homeobox 1)
- Gata5 (GATA binding protein 5)
- Wnt11 (WNT family member 11)
- Robo1 (roundabout guidance receptor 1)
- Twist1 (twist basic helix-loop-helix transcription factor 1)
- Osr1 (odd-skipped related transcription factor 1)
- Acvr1 (activin A receptor, type 1)
- Nog (noggin)
- Smad4 (SMAD family member 4)
- Actc1 (actin, alpha, cardiac muscle 1)
- Taf10 (TATA-box binding protein associated factor 10)
- Bmp5 (bone morphogenetic protein 5)
- Tbx20 (T-box 20)
- Tbx2 (T-box 2)
- Hey1 (hairy/enhancer-of-split related with YRPW motif 1)
- Fgf8 (fibroblast growth factor 8)
- Actg2 (actin, gamma 2, smooth muscle, enteric)
- Tgfbr2 (transforming growth factor, beta receptor II)
- Acta2 (actin alpha 2, smooth muscle, aorta)
- Sox9 (SRY (sex determining region Y)-box 9)
- Rbpj (recombination signal binding protein for immunoglobulin kappa J region)
- Eng (endoglin)
- Acvrl1 (activin A receptor, type II-like 1)
- Foxc1 (forkhead box C1)
- Adamts5 (ADAM metallopeptidase with thrombospondin type 1 motif 5)
- Mdm4 (MDM4 regulator of p53)
- Foxc2 (forkhead box C2)
- Bmp2 (bone morphogenetic protein 2)
- Mdm2 (MDM2 proto-oncogene)
- Dchs1 (dachsous cadherin related 1)
- Hnf1a (HNF1 homeobox A)
- Bmpr1a (bone morphogenetic protein receptor, type 1A)
- Aplnr (apelin receptor)
- Isl1 (ISL1 transcription factor, LIM/homeodomain)
